KRT8
Homo sapiens, Harmonizome dataset Pathway Commons Protein-Protein Interactions

keratin 8, type II. This gene is a member of the type II keratin family clustered on the long arm of chromosome 12. Type I and type II keratins heteropolymerize to form intermediate-sized filaments in the cytoplasm of epithelial cells. The product of this gene typically dimerizes with keratin 18 to form an intermediate filament in simple single-layered epithelial cells. This protein plays a role in maintaining cellular structural integrity and also functions in signal transduction and cellular differentiation. Mutations in this gene cause cryptogenic cirrhosis. Alternatively spliced transcript variants have been found for this gene. [provided by RefSeq, Jan 2012] (NCBI Entrez Gene Database, 3856)

Link: http://www.ncbi.nlm.nih.gov/gene/3856
Set type: interacting protein
Association: protein-protein associations from low-throughput or high-throughput protein-protein interaction data
Measurement: association by data aggregation

Genes (1187):
TIAL1 GSTM3 SPECC1 RPL3 KRT85 SEC23A TAOK2 PRMT1 ACAT1 SYNPO PCBP1 RPS3 PICALM HSPA5 KTN1 UBB PPP2R2D GLUD2 SMARCA5 VAV3 ATP5F1A CHCHD3 BOLA2 PSMC1 RPL23A
YWHAG FBXO22 IGF2R EBNA1BP2 TCP1 FERMT2 HNRNPA1 CHMP2A EIF5A TFRC WDR36 USP42 GSK3A TBK1 CSNK2A1 DDX39B SLC2A1 IARS1 PPA1 TGIF2LY PDLIM7 RAB11A MYL3 RANBP1 HSPA1L
IPO5 PSMD6 RUVBL1 MDM2 KPNA2 TUBB KPNB1 DNAJC13 ATP5F1B RUVBL2 KRT10 PRDX1 TRAP1 ARPC3 DYNC1LI2 HIP1R ABLIM3 RBM14 MTHFD1 CSNK1A1 HSP90AA1 ACTG2 TMED9 GYS1 GLA
PSMA5 SRP14 ACACA CALCOCO2 H2AX TMX1 CCT8 MYO6 CBR1 DHX9 KRT7 UBE2M HEBP2 SMC1A MARK4 SRSF6 PAFAH1B3 VARS1 UTP18 GALK1 MYO18A MAP1B KRT4 FBXO25 PRKDC
TNPO1 SEC31B NUP188 PDIA4 RSL1D1 PPP1R12A DYNC1LI1 TBC1D15 PRMT5 PCMT1 CANX PPP1CC RPL26 CFTR C1QBP CYCS MAPK8 CYC1 PRKAB2 EIF4A3 KIF2C CTNND1 DHX30 CCT5 STOM
MYO1B CIRBP CSNK2B ATP1A1 GANAB SIN3A MAPRE1 BANK1 PRKAB1 RPL7 KRT13 AIMP2 PRDX5 HSPA9 PPT1 TRIP13 VCP TFG PSMB1 SFN ALDOA MYO3B XPO1 PCNA RPL5
ERLIN1 ACADVL NPEPPS NQO1 RPL35A ITGB4 ACTB DNMT1 H3C2 ANKRD18A RPL31 TGM3 DSG1 YBX1 EEF1D YWHAE H1-0 MYL12A IKBKG FASN GRB2 SLC25A1 MCM3 SNRNP40 SSRP1
ATP5F1C TUFM PIK3R2 HBZ HYOU1 TUT1 TMED10 APEX1 UTRN TNK1 WNK4 NUP155 EIF3D DECR1 SYK RPS6KA1 G3BP1 HBG1 THRAP3 IGF2BP2 RPL32 TOMM34 KRT6B GARS1 DLAT
TUBA3C ARF4 RACGAP1 ATP5PO SARS1 NUMA1 CLN5 SDHB PIM1 LSM3 SERPINB12 LGALS1 GSN USP32 CORO1C ATAD3A RPS24 PES1 PTPN23 SDCBP HIGD1A OTUD4 PRDX3 XRCC6 NUP93
SERPINH1 PSMC2 ULK3 LYZ NAT10 SHMT2 LRRC59 SLC25A13 PRKAR2A KRT36 TRIM28 CRKL KRT33B ZNFX1 PPP1CA S100A8 GSK3B TCERG1 MYCBP DMD LIMA1 GMPS DNAJC10 HSPA8 CDK5
LRRFIP2 ACO2 CRK FH YWHAB DDX21 APRT TUBA1C SHC1 PSMA2 VAMP8 LYAR ACTC1 HEATR1 MCM2 KRT2 NAP1L1 HTATSF1 ARF1 CAPN1 NOP2 IKBKE RPS20 RAN HBA2
SNRPF HSPA4L KRT31 DNAJB6 CALM1 LARP1 FLOT1 H1-10 RPS19 AURKA UBC RRBP1 RAF1 OTUB1 NDUFS1 STAU1 YBEY RAC2 STAM2 RAVER1 PSME3 YTHDF2 MOG DES ATP2A3
RANGAP1 ATXN2L SPR RPL27 RPS10 RHOC GSTP1 RPL10 DHX16 PKM PKD1 NDUFS3 TRO RPS29 STK3 PGAM5 NTPCR TFAP2A PTPN11 VIM RALY MYH7 CDH1 RPL11 EIF4G3
CCT2 RPLP2 UBXN1 CAD DLD SURF4 TANK CTNNA1 SEC31A CHD4 NUCLEOLIN FIS1 FLNA UACA MLEC LDHA KRT9 BZW1 CLTA RAD50 PPP1CB TFAM PGM2 BAG5 U2AF2
EIF3I EXOSC10 CS EPPK1 CEP250 ANP32A ITGA4 GNB1L RPS25 DDX6 IGF2BP3 SAFB2 RPL18A AP2S1 STIP1 PSMA1 PSMD3 ALDH18A1 NAPA DIAPH1 H2BC9 MYBBP1A RPL15 H2BC13 KRT15
ANXA5 CLIC1 ABLIM1 XRCC5 PAICS PRKAG2 HNRNPU PPP3CA HNRNPR RCC1 TBKBP1 HK1 CCT3 PSMD9 NDUFA2 RPS15A PKP2 BUB3 RPL12 HMGCS2 SOS1 HDAC1 ARL2 NAA38 MAP3K11
RPS28 PPIB FGFR3 RPS18 SNX3 SF3B1 APOB YES1 TUBA1B CBL GRWD1 DCPH1 SQOR ANKRD17 APMAP RPL21 HACD3 HMGB2 NOS2 IDS YBX3 CALR MYH14 CD59 PSMD12
EGFR UBASH3B KRT80 DYNLL1 MAP2K1 GLRX3 KRT14 RPL19 PASK EIF4A1 LAMB2 PAWR PRPF3 YWHAZ TPR SPTBN1 ALYREF IGF2BP1 LUC7L2 FBL ASAH1 RPS23 EPN1 PRKACA STON2
PSMA4 MYH3 FUS LGALS3BP CAPNS1 CDK2 FUBP1 AHCY EIF3F EIF3L GSTM1 SERBP1 VDAC2 PHB1 MYLK2 NME2 FARS2 VDAC1 RBBP7 RPS6KA4 MYO1A DDX3X CAPZB PLCB3 CACNA1S
SLC25A4 NUP210 ABCF1 CTSH FLNB ILF2 DSC1 MATR3 DDX17 HNRNPUL2 HDAC6 STMN1 HSPA1B MARS1 RPL36 KYNU KRT16 RPLP0 H3-4 ACP1 ACOT8 PRRC2C RPS5 PHB2 NAA15
RPL24 QRSL1 MCM5 SNRPB MACF1 TAGLN2 NIPSNAP2 SEC22B PI4KA TRADD SLC25A12 PLAT SRSF1 PTPN1 PUM1 EIF4G1 MED14 PDHB H4C6 ARHGAP1 PSMC4 TUBA4A USP6 PSMA6 CKAP4
SMC2 SCRIB ATIC PSMB2 TP53BP1 DDOST H1-3 PDCD10 GTF2I FN1 ARPC1A KRT18 EFTUD2 HMGB1 RPL27A RPS14 HP1BP3 NSDHL XRN2 HADHB ACTN2 RTN4 PFKL RPL17 RPN1
MDN1 ZYX ANXA1 CCAR1 ACTN1 CCM2L GEMIN4 HIP1 TPM4 SUB1 PTCD3 CALU ANP32B DAPK3 PDHA1 TARS1 MAPK14 CLTC MRPL43 LRPPRC PIGK IPO7 MRPL19 PRPF6 CAVIN1
ARPC2 STK10 NME1 VPS35 BCLAF1 TNIK RPS4X PDPK1 CDC5L AKR7A2 PDIA3 TOP1 TXN SNRNP70 EZR EIF3C ACTN4 ETFA ACTL6A PTGES3 RPS8 HNRNPUL1 SYNCRIP GART AAK1
STAT5B COPA CFL1 TUBB1 TIMM9 COPB1 SEPSECS EIF4E LMNB1 MAP4 ESYT1 RARS1 CCNT1 PSMA7 MAP2K2 CSE1L SCAP IDH1 GSTK1 MYO1C H1-4 HADHA PRKCSH NUAK1 RPL18
RPLP1 PSMD13 PTK2B DNAJA2 TYMS EEF1B2 RAP1B CPS1 SNRPE GAPDH UBE2L3 SSBP1 NME2P1 TUBB6 AARS1 TNPO2 RPL13A ERP29 PABPC1 HNRNPM RPS7 RAP2B UCK2 ELAVL1 TJP1
CCT7 YARS1 TUBB4A PCK2 YWHAQ MYH11 SNRPD1 PSMD1 SACK1H DNAJC7 EMD TAB1 AP3D1 UQCRC2 KRT5 YWHAH EEF1A2 EPRS1 FXR2 SND1 RPL7A RPS16 PFDN2 MTREX ITGB1
PDCD6 NMD3 SMU1 NONO HSPB1 PCBP2 BLVRB RCC2 HNRNPDL CAT PPIA ASB12 ASNS ITSN2 CD2AP TMOD3 STK4 ACOX1 GOT1 FUBP3 KRT78 MACROH2A1 TRIM25 GNL3 TTC9C
IDH2 VAV2 HSD17B10 THOC2 NOP56 SMCHD1 RPS13 SUMO2 HNRNPC DDX18 RPS2 HSPD1 RPL23 AIMP1 SEPTIN7 IST1 ARCN1 PPL SIK2 CAMK1D RPS26 CLTCL1 RPL10A RPSA SART3
PSMB4 HSPA4 GMFB CBX3 DUT PABPC4 GCN1 CTSD TPM1 PKN2 COL8A1 PRKCA H1-6 MYH2 SLC3A2 PSMD11 SRP9 FLNC DDX42 STK33 COPB2 PABPN1 HNRNPAB YBX2 ACTR3
PCM1 COASY CCT6A PHF5A PSMC5 ERO1A KRT6A IQCB1 EIF3H GOLGB1 QKI INPP4B ALDOC FSCN1 PFKP CTTN PRDX6 COPG1 UBE2NL DEDD GPRC5A RBM4 SF3B3 EIF4G2 SET
PTBP1 H1-1 PPIL1 PPP6R3 DCD RPL6 ALB CDK1 IMMT CAND1 ARG1 APOE GPI VASP CTNNB1 FLG2 PNP NUDT21 RAB2A UBR4 UQCRC1 KRT73 VCL DARS1 CAMKK2
SGPL1 LYPLA1 ACTG1 EDC4 USP10 RAC1 CAMK2G POLR1C PKN1 SNRPD3 EED PGK1 RPS9 AZI2 XPO5 PDCD6IP CCDC180 PNN PSMC6 BYSL RBMX CNBP MYH9 RPL30 NEXN
DDX20 ILF3 PRKAA2 TADA2A SNRPB2 H2AC13 EEF1A1 MPRIP CAMK2D S100A7 HSP90B1 HNRNPD HK2 DDR1 GLS LYPLA2 SF3B2 GPHN GOLGA7 DSP HSPH1 HBG2 SNRPA1 SLC25A5 TPI1
PYCR1 TUBB4B GRPEL1 KRT77 IQGAP1 GNB2 SIK3 HMGA1 PRPF19 PHGDH TUBA1A DBN1 RAB35 RPS11 ACLY EIF3K EIF2S1 RPS6KA6 HEBP1 FARSA DDB1 SAR1B MAPK11 GP1BB MYDGF
HNRNPH3 RAB7A ABCE1 DDX1 BCAP31 PPID SRM ESD SF1 EIF3E PUF60 S100A11 CCT4 ETF1 LMNA LARP4B RPS27 AK2 DLST HDHD5 PAN2 CBLB MARK2 NQO2 RAB14
RPL37A RBM3 PRPF8 FKBP4 UBL5 TPM3 RPS6KA3 ENO1 ARFGEF2 AFDN MVP ALDH3A2 ITPR3 NUP214 MIF TOP2A RPA1 HNRNPH1 HUWE1 HNRNPA0 MSH6 OPA1 CPSF7 MEMO1 ATF2
ECPAS RPS12 OXSR1 FAM120A S100A10 WDR1 ITGA5 S100A9 EPS15L1 PRPF4 TSC2 EWSR1 PIN1 G6PD RTCB ARF5 SNRPD2 LUZP1 VTA1 SLIRP KRT17 ZNF326 LARS1 CNOT1 EIF3A
MYL6 CAP1 KLB AP2B1 FERMT3 DNM1L PYGB PLS3 GAK KARS1 TNK2 TMPO SRI MRPL39 ANKHD1 EEF1G ZC3HAV1 PRDX2 SUMO3 PGAM1 LMO7 ACAD9 CAPZA1 NPM1 PSMD2
PKP1 RPL38 NSUN2 HNRNPA3 H2AC19 ABCD3 PSMC3 ITGA2 CORO1B RAB1A SDHA SCIN ERP44 CNDP2 SNRNP200 SEC24C GNAI3 IMPDH2 PRKCE FARSB PUS1 TARDBP HNRNPK RPL22 MBNL1
ACTN3 DAZAP1 PPIF EIF4H AP2M1 RPS6 CUL3 MAPK1 DRG1 GEMIN5 DST PRKAA1 PPP1R9B SMARCA4 RAP2C SF3B4 PRKAG1 RPL8 ACTR2 EPS15 RPL13 POLR2E COPE STRAP EIF3B
S100A6 DAGLB GTF2B ANXA2 MYH13 AHSG NHERF1 RPL14 EIF3G PFN1 AURKB ACTA2 SFXN1 RAI14 SRSF9 ANXA3 VAPA FKBP1A AHNAK POLR1A H2BC5 TGM2 DYNC1H1 SLC25A3 PMVK
NACA HRNR MYH10 RAB10 BSG PLEC PARP1 HSD17B4 LONP1 CAPRIN1 MRE11 NUDC P4HB MRPS23 NIPSNAP1 LIN28B MDH2 CFL2 MET HNRNPH2 PRXL2A TUBB2A UPF1 KRT1 RACK1
PIPOX GTF3C4 AGRN RPL35 MRTO4 CDC73 RPS21 TROAP KRT19 TCHP MCM4 SQSTM1 ADAMTSL4 CD44 DDX5 DYNC1I2 TMED2 SMC4 TPM2 TTN HSP90AB1 PSMD4 MARK1 TIMM44 IGHG1
ABAT UBAP2L HNRNPA2B1 MELK HSPE1 TAB3 EEF2 FER S100A2 RPL4 VDAC3 DTD1 NIP7 ACSM3 RCHY1 RFC4 HNRNPF PKLR ATP2A2 JUP SPTAN1 RAB2B RPS3A LDHB CHMP4B
CACYBP GOLGA2 SUMO1 TACSTD2 CDK3 PRKCD RPN2 MAPK3 MARK3 CHLSN ATP5ME HNRNPL SF3A1 COLGALT1 TKT OAT ACAA1 PPIH DHX15 SPECC1L UGDH DDX28 BASP1 VCAM1 SFPQ
MARCKS NIF3L1 LRRC47 SRPK1 SVIL QARS DNM2 H1-2 MACROD1 INPPL1 LGSN TTLL12 FLII AP2A1 ARPC5 EEA1 UBA52 RBMXL2 ANXA6 MCM7 HBE1 KIDINS220 HTRA1 KHSRP ARPC4
DNAJB1 MOGS BMP2K SRSF10 TXNDC5 RANBP2 PPP2R1A DHX29 SSB TUBB3 VPS45 SYNE1
